# alcohol dehydrogenase (NADP+) activity

Organism: Xenopus laevis
Source: Gene Ontology annotations
Aspect: molecular function
Evidence codes: IEA electronic annotation; ISS sequence or structural similarity

Catalysis of the reaction: an alcohol + NADP+ = an aldehyde or ketone + NADPH + H+.

Genes annotated directly (3):
- akr1a1.L (aldo-keto reductase family 1, member A1 (aldehyde reductase) L homeolog): enables, IEA
- akr1a1.S (aldo-keto reductase family 1, member A1 (aldehyde reductase) S homeolog): enables, IEA
- kcnab2.L (potassium channel, voltage gated subfamily A regulatory beta subunit 2 L homeolog): enables, ISS

Further genes annotated to more specific terms (11):
rdh20.L dhrs4.L dhrs3.S dhrs3.L rdh13.L cbr1.L cbr1.2.S rdh10.S cbr1.S cbr1.3.L rdh10.L

Identifier: GO:0008106
Synonyms: alcohol:NADP dehydrogenase activity; aldehyde reductase (NADPH) activity; NADP-aldehyde reductase activity
Parent terms: is a alcohol dehydrogenase [NAD(P)+] activity
Child terms with annotated genes: carbonyl reductase (NADPH) activity (5); all-trans-retinol dehydrogenase (NADP+) activity (6)
